RNA methyltransferase activity
Aspergillus nidulans FGSC A4, Gene Ontology annotations

Catalysis of the transfer of a methyl group from a donor to a nucleoside residue in an RNA molecule.

Identifier: GO:0008173
Parent terms: is a methyltransferase activity; is a catalytic activity, acting on RNA
Child terms with annotated genes: mRNA methyltransferase activity (2); tRNA methyltransferase activity (16); rRNA methyltransferase activity (15); RNA 2'-O-methyltransferase activity (2); snRNA methyltransferase activity (1)
Aspect: molecular function
Evidence codes: IEA electronic annotation

Genes annotated directly: enables, IEA (6):
- ANIA_00141 (tRNA (uracil(54)-C(5))-methyltransferase)
- ANIA_00625 (rRNA (cytosine-C5-)-methyltransferase RCM1)
- ANIA_00757 (tRNA (cytosine-C5-)-methyltransferase)
- ANIA_01957 (TrmH family RNA methyltransferase)
- ANIA_02190 (tRNA(Thr) (cytosine(32)-N(3))-methyltransferase)
- ANIA_08073 (rRNA (cytosine-C5-)-methyltransferase NOP2)

Further genes annotated to more specific terms (25):
abd1 ANIA_00130 ANIA_00745 ANIA_01751 ANIA_02759 ANIA_03038 ANIA_03313 ANIA_03603 ANIA_05119 ANIA_05789 ANIA_05871 ANIA_06713 ANIA_08849 ANIA_08855 ANIA_09406 ANIA_10450 ANIA_10721 ANIA_10940 ppm2 spb1 trm10 trm44 trm5 trm61 trm8
